ORANTINIB
Homo sapiens, DGIdb

Targets (10):
- EGFR (epidermal growth factor receptor): inhibitor; GuideToPharmacology
- FGFR1 (fibroblast growth factor receptor 1): inhibitor; ChEMBL, GuideToPharmacology, MyCancerGenome
- FGFR2 (fibroblast growth factor receptor 2): inhibitor; ChEMBL, TALC
- FGFR3 (fibroblast growth factor receptor 3): inhibitor; ChEMBL
- FGFR4 (fibroblast growth factor receptor 4): inhibitor; ChEMBL
- FLT1 (fms related receptor tyrosine kinase 1): inhibitor; MyCancerGenome
- FLT4 (fms related receptor tyrosine kinase 4): inhibitor; MyCancerGenome
- KDR (kinase insert domain receptor): inhibitor; ChEMBL, GuideToPharmacology, MyCancerGenome, TALC
- PDGFRA (platelet derived growth factor receptor alpha): inhibitor; ChEMBL
- PDGFRB (platelet derived growth factor receptor beta): inhibitor; ChEMBL, GuideToPharmacology, MyCancerGenome, TALC
